microRNA set: ACUGGCC
Species: Homo sapiens
Database: miEAA, miRBase Seed family mature

microRNAs (2):
hsa-miR-193a-3p hsa-miR-193b-3p
